Organism: Mus musculus
Source: miEAA, GO Annotations indirect mature

microRNAs (13):
mmu-miR-876-5p mmu-miR-3089-5p mmu-miR-363-5p mmu-miR-1195 mmu-miR-19b-3p mmu-miR-136-5p mmu-miR-706 mmu-miR-694 mmu-miR-30e-5p mmu-miR-298-5p mmu-miR-1199-5p mmu-miR-425-5p mmu-miR-709

microRNA set: L-leucine import across plasma membrane (GO:1903801)
